MK-0429
Homo sapiens, Probes & Drugs

Targets (7):
- ITGA2B (integrin subunit alpha 2b): biochemical pActivity 4.46
- ITGA5 (integrin subunit alpha 5): cellular pActivity 5.5
- ITGAV (integrin subunit alpha V): antagonist; biochemical pActivity 7.1
- ITGB1 (integrin subunit beta 1): cellular pActivity 5.5
- ITGB3 (integrin subunit beta 3): biochemical pActivity 4.46
- ITGB6 (integrin subunit beta 6): biochemical pActivity 8.02
- ITGB8 (integrin subunit beta 8): biochemical pActivity 7.75
